Organism: Mus musculus
Source: CellMarker 2.0
Tissue: Skin
Condition: normal

Marker genes (3):
- Gpx3 (glutathione peroxidase 3): experiment (PMID 32990218)
- Mest (mesoderm specific transcript): experiment (PMID 32990218)
- Plac8 (placenta-specific 8): experiment (PMID 32990218)

Cell type: Lower Wound Fibroblast, Skin
Papers: Lef19 expression in fibroblasts maintains developmental potential in adult skin to regenerate wounds. eLife 2020 (PMID 32990218)
